congenital myasthenic syndrome 14
Xenopus tropicalis, Alliance of Genome Resources disease annotations

A congenital myasthenic syndrome characterized by autosomal recessive inheritance of slowly progressive development of limb-girdle muscle weakness with onset in early childhood that has material basis in homozygous mutation in the ALG2 gene on chromosome 9q22.

Identifier: DOID:0110669
Synonyms: CMS14; CMSTA3; congenital myasthenic syndrome 14, with tubular aggregates; congenital myasthenic syndrome with tubular aggregates 3
Parent terms: is a autosomal recessive disease; is a congenital myasthenic syndrome
Evidence codes: IEA electronic annotation

Associated genes (1):
- alg2 (ALG2, alpha-1,3/1,6-mannosyltransferase): implicated via orthology, IEA based on ALG2 (Hsa)
